# V4L

Organism: Caenorhabditis elegans
Source: WormBase anatomy annotations

Seam hypodermal cell, postembryonic blast cell

Genes expressed here (24):
- vab-1 (Ephrin receptor 1): WBPaper00040551
- myrf-2 (Myelin regulatory factor homolog 2, N-terminal): WBPaper00040986
- ceh-20 (Homeobox protein ceh-20): WBPaper00025016
- lin-14 (Protein lin-14): WBPaper00001137; WBPaper00001468
- cye-1 (G1/S-specific cyclin-E): WBPaper00005708
- peb-1 (FLYWCH-type zinc finger-containing protein peb-1): WBPaper00024643
- daf-3 (Smad protein daf-3): WBPaper00002915
- cam-1 (Tyrosine-protein kinase receptor cam-1): WBPaper00003653
- lin-22 (Helix-loop-helix protein lin-22): WBPaper00053295
- nhr-25 (Nuclear hormone receptor family member nhr-25): WBPaper00004124
- rnt-1 (Runt-related transcription factor rnt-1): WBPaper00026868
- scc-1 (Sister chromatid cohesion protein 1): WBPaper00005937
- plx-1 (Sema domain-containing protein): WBPaper00005257
- dpy-19 (C-mannosyltransferase dpy-19): WBPaper00004437
- dsl-1 (Delta-like protein dsl-1): WBPaper00040986
- ceh-16 (Homeobox protein engrailed-like ceh-16): WBPaper00024903
- cdh-3 (Cadherin-3): WBPaper00002636
- hbl-1 (C2H2-type domain-containing protein;Hunchback-like protein): WBPaper00003392
- pal-1 (Homeobox protein pal-1): WBPaper00059061
- mab-5 (Homeobox protein mab-5): uncertain, WBPaper00001639
- cki-1 (Cyclin-dependent kinase inhibitor 1): WBPaper00003201
- kcnl-2 (Calmodulin-binding domain-containing protein): WBPaper00044193
- nhr-168 (Nuclear Hormone Receptor family): WBPaper00005281
- egl-18 (Putative transcription factor egl-18): WBPaper00042342

Identifier: WBbt:0004894
Parent terms: is a seam cell; is a V cell
